microRNA set: UGAAGGU
Species: Rattus norvegicus
Database: miEAA, miRBase Seed family mature

microRNAs (1):
- rno-miR-3084a-1-5p
